# Ercc3 (excision repair cross-complementing rodent repair deficiency, complementation group 3)

Organism: Mus musculus
Source: ChIP-Atlas target genes
Method: ChIP-seq peaks within 1 kb of the transcription start site, averaged over public experiments; at most 1,000 genes are listed

Genes ranked by mean peak score (1000):
Eapp Tti2 Rdm1 Poldip3 Tex14 Znfx1 Mknk2 Ube2s Grcc10 Alyref2 Rnf19b Calr Gadd45b Rpl41 Atf4 Jund Btg1 Srsf6 Srsf2 Mfsd11 H3c13 H2bc18 Gtf3c6 Tubb4b Rpl3
Cd81 Tob1 H3c6 Rps20 Baiap2 Polr2a Hspa5 Tsc22d1 Csrnp2 Trim28 Utp14b Acsl3 H4c8 Prdx1 Sod1 Or13d1 H2ac19 H2ac18 Rps3 Rps12 Rps27rt Rab13 Rps9 Mat2a Eif1
Smtn Nasp Srsf7 Zbtb3 Zbtb37 Traf7 Rpl13 Gtf2b H3f3b Eef1a1 Erdr1x H4f16 Smc3 Pabpc1 Slc7a5 Srsf3 Oaz1 Hspa8 Ifrd1 Hexim1 Marcksl1 H4c3 Eif4a1 Slbp Gtf2f1
H2bc13 H2ac13 Sgk1 Taf1d Bkgd Arrdc2 Txnip Ndufs1 Eef1b2 Npm1 Elapor1 Cfap276 Csrp2 H3c15 H3c14 Rpsa Jpt1 H2ax Caprin2 Uchl1 Map2k2 Rpl18a Fus Rplp0 Ctsl
Hsp90aa1 Prpsap2 Rp2 H4c4 H3f3a Sptan1 Mcu Fam133b Asmt H1f2 Slc25a4 Sfpq Ppp1r10 Mrps18b Pole4 Lrp6 Prp2 Dhx9 H2bc24 H2bc23 H2ac24 H2ac23 Hsp90ab1 Egr1 Amd2
Amd1 Ubb Arl15 Atf7ip2 Snx5 Mgme1 Zfp36l1 Hnrnph1 Skp1 Rps5 H4c18 Polr3d Nqo1 Tuba1b Sde2 Hnrnpa1 Cbx5 Hnrnpdl Nol7 Nabp1 Ptma Rpl23 H2ac25 Sh3bp4 H4c1
H2bc21 H2ac20 Nek6 Ier5l Taf4b Dnaja1 Ncoa4 H4c9 H3c10 H3c7 H2bc9 Ctnnb1 Gk5 Ddx5 Cep95 Rps21 H4c6 Pnp Ccdc152 Fam53c Vnn3 Taf13 Prrc2a Vcl H1f4
Fos Rps10 Por Ubc H1f3 Slc3a2 H4c11 Actb H2bc4 H2ac6 Enoph1 Nucleolin Peli1 P4hb Mphosph9 Mtrfr Rps13 Paip2b Ipo8 Odc1 Tpt1 Rps26 Pcbp2 Arl6ip1 Zwilch
Rpl4 Ing2 Aplp2 Cse1l 2410002F23Rik Catspere2 Sgk2 Upf3a Tango6 H2az1 H2bc22 H2ac22 Tex19.1 Slc5a3 Mrps6 Nap1l1 Rpl12 Lrsam1 Dnajb9 Rpl7a Med22 Rpl36 Rps2 Mbtps1 H2bc12
H2ac12 Dynll1 Ppia Or2t26 Nptn H2ac21 Rps6 Rpf1 Sqstm1 Id1 Rps3a1 Prnp Prn Ywhaq Sf3b1 H4c17 Setd5 Kit Cfl1 Frmd6 Cks2 Rpl26 H2bc11 H2ac11 Rps17
1810009A15Rik Myo9b Haus8 Errfi1 Actg1 Lrrc3 Zfp868 Sertad1 Gtf2a1 Otub1 Sdc4 Spg7 Rpl27 G3bp1 Ftl1 Txn1 Rbm12 Cpne1 Ckap2 Klf4 Vti1b Gapdh Slc16a1 Actr3 Zfp869
Rps24 Tmem131 Id3 4930579F01Rik Ints6 Raver1 Kat6a Hnrnpab Calm1 Mtf2 Iqcg Cdkn2aip Atp1b3 Sh3bgrl2 Pitx1 Dgat1 H4c14 Cyfip2 P4ha1 Rps7 Haus4 Rpl8 Dusp1 Slc4a11 Tcta
Rhoa Ier2 Rhob Rpl28 Rfx1 Zfand5 Cirbp BC005537 Azin1 Rcn2 Rps28 Ndufa7 Hspb1 Zfp119a Rps16 Rpl6 Depdc7 Sf3b3 Cog4 H2bc15 H2ac15 Rpl24 Cited2 Rpl22l1 Dcaf15
Nptx2 Eef2 Gls H3c2 Slc9a1 Hexim2 Seh1l Rraga Pkm Rpl32 Rpl10a Dnajb4 Krt42 Rps15 Zbtb35 Fpgs Tuba1c Ddx39a Primpol Casp3 Topors Tzmp1 Dynlt2a2 Dynlt2a3 Schip1
Rpl7 Vdac3 Cd164 Pcif1 Sin3b Simc1 Rps15a Zfp959 Cxcr4 Hnrnpc Wdr89 Rplp2 Socs3 Styxl1 Mdh2 Usp37 Sack1d Cnot9 Serbp1 Rbm3 Pabpc4 Atp5mc2 Pcna Cdc5l Odad4
Slc18a1 H2ac4 Atp6v1b2 Zfp217 Gsta4 Chek1 Rpl19 Ddx50 Rplp1 Pak2 Top2a Fth1 Eif5 Rbm39 Atp5f1b Fubp1 H3c3 Gadd45g Rps19 Gpx1 Set Rps23 H4c12 Tmsb10 B4galt3
Nfyc Bzw1 Skint11 Rpl10 Pgrmc1 Rpl31 Tcte3 Ncoa5 Zfp866 Taf4 Rpl15 Nkiras1 Tent4b Septin2 Hdlbp Ptpn2 Serinc3 Rnf34 Ermardl2 Hspa1b Eif4g2 Mrpl45 H2bc8 H2ac8 Cdk12
Calm2 Bclaf1 Tfrc Rbl1 Nop14 Grk4 Sgf29 Nxf1 Slc2a1 Sirt1 Rpl27a Rfx3 Acly Rpl21 Impdh2 Plk2 Slc25a33 Ermard Slc2a3 Ccm2 Sphk2 Rpl18 Matr3 Tra2a Rps4x
Stt3b Napepld Ctcf Pank4 Hmox1 Gpr155 Srek1 Fasn Zfp433 Smg5 Gm32687 Rpl5 Luc7l H4c2 Epc1 Icam1 Ermardl1 Glul Mapre1 Kat8 Ddx59 Appbp2 Prcp Rbm25 Klf2
Get4 Smarca5 Rpl35a Psmd5 Naca Mcl1 Zfp978 Tmem60 Phtf2 Srcap Med16 Clk1 Slc25a39 Plod2 Ywhag Taf15 Srsf10 Glg1 Stk17b Adpgk Anapc10 Abce1 Ints14 Thap1 Hmgb2
Ddit4 D030056L22Rik Btbd10 H2bc6 Prodh Med21 Gmeb2 Zfp341 Rbm14 Nudt1 Gm21992 Evl Tomm20 Tbc1d14 Rpa2 Slc20a1 Chchd2 Rps27a Clhc1 Nucks1 Cdkn1a Phlpp2 Anp32e Mmaa Atxn7l2
Srsf5 Rpl9 Lias Rpl36a Epcam Tatdn3 Nsl1 Ahctf1 Ing5 Slc1a5 Rmp64 Mrps28 Akr1b1 Tmem208 Fbxl9 Utp4 Nfkbia Derpc Chtf8 Rpl17 Rbm8a Canx Oga Uspl1 Srp19
Nfat5 Hif1a Ddias H2ac10 Ddx39b Xpnpep3 St13 Raf1 Ywhae Tmem87b Raly Insig1 Ap1g1 Cox18 Snrnp70 Prdx3 Ulk1 Dgat2 Rpl29 Hoxd11 H3c11 Sugp2 Armc6 Ppp3cb Tcf25
Ascl3 Micos10 H2bc7 H2ac7 Arl4a Trap1 Slc4a7 Glce Wsb1 Lipt2 Mtf1 Stau1 Trappc2b Csgalnact2 Ccdc124 Rsf1 Aamdc Kdsr Ahcy Wdr4 Zfp963 Usp53 Msmo1 H1f1 Fam117a
Dhodh Atf2 Map1lc3b Large1 Sp1 Micu1 Zc3h4 Rpl11 Drg1 Urgcp Washc4 Rbm38 Ccn2 Trim13 Nufip2 Noct Qrich1 Rpl38 Med1 Srsf1 Spg11 Mpp7 Dhps Ipo7 H3c1
Eci1 Rnps1 Ctdp1 Vamp1 Lrpap1 Yeats4 Tfcp2l1 Nars1 Jade1 Smarca4 Immt H1f10 Tuba1a Tmem129 Tacc3 H2bc14 Drc8 Tpi1 Sumo3 Selenoh Thada Ubap2 Pdpr Kctd18 Chmp5
Bag1 Relt Fam43a Ercc6l2 Atp6v0c Iws1 Zswim3 Dedd Acot8 Dars1 Arid4a Uhrf2 Smad1 Rapgef6 Pbld2 Lsm6 Hnrnph3 Epc2 Sumo2 Terf2 Mkrn2 Asph Vps4a Tbc1d2 Denr
Cox20 Coa7 Aars2 Eloc Rpl39 Urb2 Taf5l Puf60 Mettl25 Ccdc59 Rnpc3 Oasl1 Zswim7 Ttc19 Cep63 Anapc13 Ogfod3 Hexd Eif4e2 Pwwp3b Ogfod1 Nudt21 Mrfap1 Mbip Rps8
Purb Myef2 Rsrc2 Kntc1 Mapk1ip1l Rnaset2b Nt5c2 Rab11b Id4 Homer1 Ankrd17 H3c4 Zfp143 Rbx1 Klf6 Dot1l Cdc20 Ppp1r2 Ier5 Pyurf Gcsh Sptssa Cltc Unk Ube4b
Csde1 Cyrib Rnd3 Nup62 Il4i1b H2bc3 Cct4 Atf5 Uqcrh Lrrc41 Cx3cl1 Sugp1 Mau2 Ints7 Dtl Ccdc88a Ptp4a1 Pibf1 Mak16 Egln2 Dis3 Mnd1 Malsu1 Trappc4 Rps25
Rnf220 Mettl16 Efnb2 Mageb3 Ctdspl2 Ccnyl1 Nrf1 Wnk1 Ran Ints8 C2cd5 Zfp655 Sub1 Rmi1 Rack1 Jun Hnrnpk Rbm33 Cdv3 B230219D22Rik Tcf4 Anapc5 Dstn Ube2a Ppp2r2a
Ing1 Cox6b2 Slc35e2 Zcwpw1 Mepce Tamalin Fbxo47 Srrm2 Slc25a15 Nkd1 Id2 Tpst1 Srd5a3 Itpr1 Gorasp2 Dynll2 Uros Secisbp2 Neto2 Dus3l Bccip Prmt7 Flywch1 Rpl7l1 Uba6
Sbno1 Nop58 Eef1g Cdt1 Zfp119b Vps37a Ube2z Tacc1 Pheta1 Ninl Ddx3x Cnot7 Rsrp1 Rps29 Cnot1 Hspe1 Hspd1 H3c8 Adissp Vma12 Ptbp1 Poldip2 Eed Rpap2 Ikbip
Glmn Apaf1 Timm44 Surf4 Stkld1 Mtg1 Crebzf Zfp619 Ubald1 Tmem97 Tceanc Pcf11 Gtf2a2 Dennd6a Trp53inp1 Sucla2 Tubd1 Rps6kb1 Slc72a1 Haus1 Cisd2 Atp5f1a Ackr3 Pigl Ncor1
Eif3b Snrpf Atf1 Rc3h2 Ankrd10 Rock2 Fem1c Cct2 Nmd3 Lamp1 Exosc6 Als2 Pcbp1 Kcnk5 Gm33989 Spata33 Gabpb2 Chmp1a Ahcyl2 Bcl2l13 Abhd10 Rab5b Odad1 Btf3l4 Trmt10a
Mttp Cutc Ctbs Cox15 Chrac1 Atp1b1 Akap13 Mob4 A4galt Chd4 Btg2 Pdik1l Nadk Trim59 Srfbp1 Pgk1 Mest Kansl1 Foxn4 Bsg Tmem209 Ssmem1 Pcmtd1 Pcm1 Mylip
G3bp2 Mvk Mmab Grip1 Phlda3 Mad2l1bp Esco1 Rpl30 Fem1b Pnrc1 Iba57 Arf1 Klf7 Rpl22 Hnrnpf Rpl36al Rasl11b Mgat2 Dnmt1 Arhgap35 Ptdss1 Mterf3 Marchf3 Rcc1 Rad23a
Lsm14a Rpl35 Rabggta Cntrl Rgcc Pnpla8 Kif23 Hspa2 Arc Gbe1 Birc6 Zfp996 Phf10 Lsm12 Azin2 Wac Rbm4b Ubxn4 Dnajc21 Zfp1 Snrpg Hint3 Gatb Mapk6 Gid8
Eif3a Dido1 Prpf3 Appl1 Rab11fip1 Tubb2a Rprd2 Hsd17b7 Hmga1b Hmga1 Eif4b Cnbp Ube2d3 Saysd1 Rpl34-ps1 Rpl34 Itm2b Usp47 Slc38a2 Fdxr Aff1 Lypla1 Smad7 H2az2 Sugct
Rnf4 Mplkip Pum1 Snrpa Pradc1 Cct7 BC024978 Kif11 Calm3 Aatf Rasgef1b Ppm1a Hemk2 Jup Spint2 Ppa1 Cast Anapc11 Alyref Tubgcp5 Spindoc Mtrex Dlg3 Dhx29 Cdkn1b
